phosphatidylglycerol transfer activity
Sus scrofa, Gene Ontology annotations

Directly binding to phosphatidylglycerol and delivering it either to an acceptor molecule or to a specific location.

Identifier: GO:0140339
Synonyms: phosphatidylglycerol carrier activity
Parent terms: is a phospholipid transfer activity
Aspect: molecular function
Evidence codes: IEA electronic annotation

Genes annotated directly (1):
- NME4 (NME/NM23 nucleoside diphosphate kinase 4): enables, IEA
